Set: PMC6311107 F2
Species: Homo sapiens
Database: Enrichr library PFOCR Pathways 2023
Study: PMC6311107
Set type: genes read from a pathway figure of a published paper
Resource: https://pfocr.wikipathways.org/

Genes (15):
- ATG13 (autophagy related 13)
- ATM (ATM serine/threonine kinase)
- BAD (BCL2 associated agonist of cell death)
- BAX (BCL2 associated X, apoptosis regulator)
- BID (BH3 interacting domain death agonist)
- BRAF (B-Raf proto-oncogene, serine/threonine kinase)
- HDAC10 (histone deacetylase 10)
- HDAC11 (histone deacetylase 11)
- HDAC2 (histone deacetylase 2)
- HDAC6 (histone deacetylase 6)
- MTOR (mechanistic target of rapamycin kinase)
- RAF1 (Raf-1 proto-oncogene, serine/threonine kinase)
- SOD2 (superoxide dismutase 2)
- TSC2 (TSC complex subunit 2)
- ULK1 (unc-51 like autophagy activating kinase 1)
